GO term: taurine metabolic process
Species: Sus scrofa
Database: Gene Ontology annotations
Description: The chemical reactions and pathways involving taurine (2-aminoethanesulfonic acid), a sulphur-containing amino acid derivative important in the metabolism of fats.
Identifier: GO:0019530
Synonyms: taurine metabolism
Parent terms: is a alkanesulfonate metabolic process
Child terms with annotated genes: taurine biosynthetic process (5)
Aspect: biological process
Evidence codes: IEA electronic annotation

Genes annotated directly (2):
- PTER (phosphotriesterase related): involved in, IEA
- BAAT (bile acid-CoA:amino acid N-acyltransferase): involved in, IEA

Further genes annotated to more specific terms (5):
- CDO1 (cysteine dioxygenase type 1)
- CSAD (cysteine sulfinic acid decarboxylase)
- FMO1 (flavin containing dimethylaniline monoxygenase 1)
- FMO3 (flavin containing dimethylaniline monoxygenase 3)
- I3LIW4
